# Carcinoma, Ovarian, Clear Cell

Organism: Homo sapiens
Source: miEAA, HMDD precursor

microRNAs (3):
- hsa-mir-21
- hsa-mir-126
- hsa-mir-449a
